Organism: Sus scrofa
Source: Gene Ontology annotations
Aspect: molecular function
Evidence codes: IBA biological aspect of ancestor; IEA electronic annotation

Genes annotated directly (1):
- DBT: enables, IEA; IBA

GO term: dihydrolipoamide branched chain acyltransferase activity
Catalysis of the reaction: N(6)-[(R)-dihydrolipoyl]-L-lysyl-[protein] + 2-methylpropanoyl-CoA = N(6)-[(R)-S(8)-2-methylpropanoyldihydrolipoyl]-L-lysyl-[protein] + CoA. In addition to transferring the 2-methylpropanoyl group when acting on the oxoacid corresponding with valine, this activity also transfers the 3-methylbutanoyl and S-2-methylbutanoyl groups when acting on the oxo acids corresponding with leucine and isoleucine.
Identifier: GO:0043754
Synonyms: dihydrolipoamide branched chain transacylase activity; enzyme-dihydrolipoyllysine:2-methylpropanoyl-CoA S-(2-methylpropanoyl)transferase activity
Parent terms: is a acyltransferase activity, transferring groups other than amino-acyl groups
